Organism: Mus musculus
Source: Gene Ontology annotations
Aspect: biological process
Evidence codes: IBA biological aspect of ancestor; IDA direct assay; IEA electronic annotation; IGI genetic interaction; IMP mutant phenotype; ISO sequence orthology; ISS sequence or structural similarity; TAS traceable author statement

Genes annotated directly (53):
- Sema4a (sema domain, immunoglobulin domain (Ig), transmembrane domain (TM) and short cytoplasmic domain, (semaphorin) 4A): involved in, IDA PMID:20043131
- Gna12 (guanine nucleotide binding protein, alpha 12): acts upstream of or within, IDA PMID:10037795 | involved in, IEA
- Popdc1 (popeye domain cAMP effector 1): involved in, IDA PMID:18541910
- Epb41l2 (erythrocyte membrane protein band 4.1 like 2): acts upstream of or within, ISS PMID:11274145
- Epb41l3 (erythrocyte membrane protein band 4.1 like 3): involved in, IMP (occurs in neuron) PMID:21966409
- Arhgap15 (Rho GTPase activating protein 15): acts upstream of or within, ISO
- Dmtn (dematin actin binding protein): involved in, IDA PMID:18505823; ISS; IEA; ISO
- Fgd1 (FYVE, RhoGEF and PH domain containing 1): involved in, IDA PMID:12913069
- Myo10 (myosin X): involved in, ISS; IBA; IEA; ISO
- Kit (Kit proto-oncogene receptor tyrosine kinase): involved in, IDA PMID:10982396
- Gas7 (growth arrest specific 7): acts upstream of or within, IDA PMID:11795944
- Rhoj (ras homolog family member J): acts upstream of or within, IDA PMID:10967094 | involved in, IEA
- Mkln1 (muskelin 1, intracellular mediator containing kelch motifs): involved in, IMP PMID:18710924; IMP PMID:9724633
- Sprr2a1 (small proline-rich protein 2A1): acts upstream of or within, TAS PMID:9888996
- Ypel4 (yippee like 4): acts upstream of or within, IMP PMID:34354145
- Cdc42ep1 (CDC42 effector protein 1): involved in, IBA; ISO
- Coro1a (coronin, actin binding protein 1A): acts upstream of or within, IMP PMID:18836449
- F2 (coagulation factor II): acts upstream of or within, IGI with Serpine2 PMID:18398001
- Cfdp1 (craniofacial development protein 1): acts upstream of or within, IDA PMID:12153613
- Rhoq (ras homolog family member Q): acts upstream of or within, IDA PMID:10967094 | involved in, IEA
- Myh10 (myosin, heavy polypeptide 10, non-muscle): acts upstream of or within, IMP PMID:16895968 | involved in, IBA
- Plekho1 (pleckstrin homology domain containing O1): acts upstream of or within, IDA PMID:22553210; IMP PMID:22553210
- S100b (S100 protein, beta polypeptide, neural): involved in, ISO; IEA
- Arhgap35 (Rho GTPase activating protein 35): acts upstream of or within, IDA PMID:11044403
- Prag1 (PEAK1 related kinase activating pseudokinase 1): involved in, ISS; ISO; IEA
- Plxnb2 (plexin B2): involved in, IMP PMID:17554007; IBA
- Rhou (ras homolog family member U): acts upstream of or within, IDA PMID:11459829 | involved in, ISO
- Ccl3 (C-C motif chemokine ligand 3): involved in, IDA (results in morphogenesis of macrophage) PMID:15155903
- Ermn (ermin, ERM-like protein): acts upstream of or within, IDA PMID:16421295 | involved in, IEA; IBA; ISO
- Myh9 (myosin, heavy polypeptide 9, non-muscle): acts upstream of or within, IMP PMID:16895968 | involved in, ISO
- Baiap2 (brain-specific angiogenesis inhibitor 1-associated protein 2): involved in, IMP PMID:17115031
- Plxnb1 (plexin B1): involved in, IMP PMID:19788569; ISS; IBA; IEA; 1 more
- Csf1r (colony stimulating factor 1 receptor): involved in, IMP PMID:21610095; IEA; ISO
- Sema3e (sema domain, immunoglobulin domain (Ig), short basic domain, secreted, (semaphorin) 3E): involved in, IMP PMID:15550623
- Arap3 (ArfGAP with RhoGAP domain, ankyrin repeat and PH domain 3): acts upstream of or within, IDA PMID:15546919
- Gna13 (guanine nucleotide binding protein, alpha 13): acts upstream of or within, IDA PMID:10037795 | involved in, IEA
- Pxn (paxillin): acts upstream of or within, IMP PMID:23658024
- Sprr1b (small proline-rich protein 1B): acts upstream of or within, TAS PMID:9931436
- Myl12b (myosin, light chain 12B, regulatory): acts upstream of or within, IMP PMID:21126233
- Dapk3 (death-associated protein kinase 3): involved in, IMP PMID:15096528
- Fgr (FGR proto-oncogene, Src family tyrosine kinase): involved in, IMP PMID:11672534
- Lpar1 (lysophosphatidic acid receptor 1): involved in, IDA PMID:11040035; IDA PMID:8922387; IMP PMID:9600933
- Palm (paralemmin): acts upstream of or within, IDA PMID:9813098 | involved in, IEA
- Hexb (hexosaminidase B): involved in, IMP (results in morphogenesis of macrophage) PMID:15155903
- Spta1 (spectrin alpha, erythrocytic 1): acts upstream of or within, IMP PMID:8195289
- Zmpste24 (zinc metallopeptidase, STE24): acts upstream of or within, IMP PMID:16079796
- Eps8 (EGFR pathway substrate 8): involved in, IMP PMID:17115031; IMP PMID:23314863
- Anxa7 (annexin A7): acts upstream of or within, IMP PMID:12925238
- Cdc42se1 (CDC42 small effector 1): acts upstream of or within, ISS PMID:10816584
- Epb41 (erythrocyte membrane protein band 4.1): acts upstream of or within, ISS PMID:11274145
- Fyn (Fyn proto-oncogene, Src family tyrosine kinase): acts upstream of or within, IDA PMID:11826099
- Shroom3 (shroom family member 3): acts upstream of or within, IDA PMID:16249236
- Arhgef18 (Rho/Rac guanine nucleotide exchange factor 18): acts upstream of or within, ISO

Genes annotated directly: involved in, ISS; IEA; ISO (10):
- Crk (Crk proto-oncogene, adaptor protein)
- Tbccd1 (TBCC domain containing 1)
- Coch (cochlin)
- Vegfa (vascular endothelial growth factor A)
- P2ry1 (purinergic receptor P2Y, G-protein coupled 1)
- Fes (Fes proto-oncogene, tyrosine kinase)
- Hck (Hck proto-oncogene, Src family tyrosine kinase)
- Anxa1 (annexin A1)
- Sema4d (sema domain, immunoglobulin domain (Ig), transmembrane domain (TM) and short cytoplasmic domain, (semaphorin) 4D)
- Vil1 (villin 1)

Genes annotated directly: involved in, IEA (4):
Ccl11, Pakap, Palm3, Palmd

Genes annotated directly: involved in, IEA; ISO (10):
Arhgap18, Bambi, Ccl24, Ccl7, Dlg1, F11r, Kdr, Nherf1, Ptk2b, Taok2

Genes annotated directly: involved in, ISO (21):
Aldoa Arap1 Arhgdia Brwd1 Brwd3 Ccl2 Cfap410 Diaph1 Fgd4 Fmnl1 Fmnl3 Icam1 Il6 Limd1 Marcks Prpf40a Ptn Sh3kbp1 Strip2 Tpm1 Wasf3

Genes annotated directly: involved in, ISS; ISO (4):
Dnmbp Hpn Ptk2 Syne3

Genes annotated directly: involved in, IBA (14):
Plxnb3, Plxnd1, Nf2, Rhog, Rac1, Gm14137, Rhobtb1, Cdc42ep3, Rhobtb2, Rac3, Myh14, Rac2, Plxnc1, Rdx

Genes annotated directly: involved in, IBA; IEA; ISO (6):
Msn, Ezr, Cdc42ep4, Cdc42ep5, Fam171a1, Cdc42ep2

Further genes annotated to more specific terms (8):
- Cfl1 (cofilin 1, non-muscle)
- Kif3a (kinesin family member 3A)
- Mark2 (MAP/microtubule affinity regulating kinase 2)
- Parva (parvin, alpha)
- Parvb (parvin, beta)
- Parvg (parvin, gamma)
- Septin7 (septin 7)
- Wdpcp

GO term: regulation of cell shape
Any process that modulates the surface configuration of a cell.
Identifier: GO:0008360
Parent terms: is a regulation of cell morphogenesis; is a regulation of biological quality
Child terms with annotated genes: regulation of embryonic cell shape (2); establishment or maintenance of cell polarity regulating cell shape (4); regulation of establishment or maintenance of cell polarity regulating cell shape (2)
